Organism: Rattus norvegicus
Source: Gene Ontology annotations
Aspect: biological process
Evidence codes: EXP inferred from experiment; IBA biological aspect of ancestor; IDA direct assay; IMP mutant phenotype; ISO sequence orthology

Genes annotated directly (4):
- Syt1 (synaptotagmin 1): involved in, IMP PMID:33468652
- Rimbp2 (RIMS binding protein 2): involved in, IBA; ISO
- Unc13a (unc-13 homolog A): involved in, IDA PMID:31467284
- Cacna1b (calcium voltage-gated channel subunit alpha1 B): involved in, EXP (occurs in Schaffer collateral - CA1 synapse) PMID:7832825; EXP (occurs in glutamatergic synapse; occurs in hippocampal formation) PMID:7832825; IDA (occurs in Schaffer collateral - CA1 synapse) PMID:7832825; IDA (occurs in glutamatergic synapse; occurs in hippocampal formation) PMID:7832825

Genes annotated directly: involved in, ISO (5):
- Erc1 (ELKS/RAB6-interacting/CAST family member 1)
- Erc2 (ELKS/RAB6-interacting/CAST family member 2)
- Prrt2 (proline-rich transmembrane protein 2)
- Rims1 (regulating synaptic membrane exocytosis 1)
- Rims2 (regulating synaptic membrane exocytosis 2)

GO term: regulation of calcium-dependent activation of synaptic vesicle fusion
Any process that modulates the frequency, rate or extent of calcium-dependent activation of synaptic vesicle fusion.
Identifier: GO:0150037
Parent terms: is a regulation of synaptic vesicle fusion to presynaptic active zone membrane
Regulates: regulates calcium-dependent activation of synaptic vesicle fusion
